Glutathione metabolism
Danio rerio, FishEnrichr library KEGG 2019

Set type: genes taking part in a curated pathway

Genes (58):
zgc:152830, gstt1b, pgd, gsta.1, chac2, mgst3a, gpx7, rrm2, gstt1a, ggt5b, gstp1.1, lap3, txndc12, gsto1, gstk1, ggt5a, gstm.1, sms, rrm2b, ggctb, odc1, gpx8, mgst1.2, gpx3, gsta.2,
mgst1.1, gpx2, gstr, g6pd, ggt7, nat8, gclm, anpepa, ggt1l2.2, ggcta, oplah, idh1, idh2, srm, ggt6, chac1, ggt1b, mgst2, gstm.3, gstp1.2, gss, gsr, mgst3b, gstt2, ggt1a,
gpx4b, gpx4a, gpx1a, gclc, anpepb.1, rrm1, gsto2, gstm.2
